# malignant pleural mesothelioma

Organism: Mus musculus
Source: miEAA, MNDR mature

microRNAs (1):
mmu-miR-223-3p
